Gene list: rna polymerase ii regulatory region dna binding
Species: Homo sapiens
Database: Harmonizome dataset GO Molecular Function Annotations
Description: Interacting selectively and non-covalently with a DNA region that controls the transcription of a region of DNA by RNA polymerase II. Binding may occur as a sequence specific interaction or as an interaction observed only once a factor has been recruited to the DNA by other factors. (Gene Ontology, GO_0001012)
Link: http://amigo.geneontology.org/amigo/term/GO:0001012
Set type: molecular function
Association: gene-molecular function associations from curated gene annotations
Measurement: association by literature curation

Genes (375):
PLAG1, ARID5B, NKX6-1, ATF3, PAXBP1, TFAP4, SMARCB1, NACC2, EP300, RFX2, BHLHE41, CREB3, NFXL1, MBD2, FOSL1, CEBPA, RARB, CGGBP1, CHD4, JUNB, MLX, ELF3, CDX1, POU4F2, CUX1,
NR1H4, PAX2, RBBP4, MEF2C, FLI1, SOX10, MYBL2, RBPJ, GATA4, LEF1, FOXF1, PAX5, NR1D1, IRF2, HNRNPC, HSF2, OTX1, TBX20, FOXD3, NKX3-2, RFX4, CTCF, NRF1, RXRB, TBR1,
MTA2, TFAP2D, GATA2, ESR1, OTX2, ATXN3L, ESRRB, JUN, SREBF2, SIX3, WBP2, REL, ZNF148, RUNX2, RFX6, TCF12, MYB, CEBPD, MYPOP, GZF1, BCL11B, INSM1, CUX2, RBPJL, NFAT5,
FOXP2, MYOG, NFATC4, MITF, EAF2, TAL1, TCF4, ZNF217, JUND, SMAD2, MNT, GATA3, PAX4, DDIT3, SMAD5, NR1I3, NHLH1, NFIA, SKIL, IRF4, FOXF2, MESP1, CDX4, NOBOX, ESRRG,
HDAC1, FOXA2, NFKB1, HOXD8, H2AZ1, ZGPAT, BHLHA15, SMAD1, PGR, CREB3L4, EOMES, PAX6, TBX5, GCFC2, AIRE, SNAI1, RFX1, HOXB3, NFKB2, TFAP2E, SMYD3, FOXK2, NEUROD6, MED12, FOXI1,
NFATC3, GLIS3, STAT6, PRDM5, SOX18, NFE2L3, OVOL1, AKNA, ATF5, ESX1, NFATC1, MEIS1, PLAGL1, PITX2, MYOD1, TFAP2B, HDAC2, TXK, ELK1, ONECUT3, RUNX3, HOXA10, RXRA, ETV2, ZNF350,
EGR1, CREB1, CEBPZ, GLI3, FOXP4, MEIS2, BARX2, MED1, MIXL1, SMARCD2, NFX1, SOX8, SIX1, AEBP2, PHOX2A, RELA, NLRC5, HEYL, MTF1, RAX, TFAM, AR, MACROH2A2, ETV6, FUBP3,
USF2, ELK3, ZNF281, NEUROG3, ELF1, MAZ, SMARCA4, FOSL2, SOX3, ARID3A, GATA1, SOX11, CREB3L2, CEBPB, RFX5, FOXK1, HOXB5, ZNF536, TBX3, ZIC3, ZNF746, SMARCC1, ZBTB16, BCL11A, ZNF639,
HAND2, MUC1, ASCL2, ZKSCAN3, HAND1, TBXT, MYC, NEUROD2, ZNF395, RFX3, POU4F1, ONECUT2, GCM1, FEZF1, HNRNPK, CREB3L3, NR4A2, SPI1, NFATC2, NFE2L1, PPARG, RUVBL2, STAT5A, NFIB, GSX1,
PRDM1, SMAD3, IRF1, BACH1, GLIS1, EHF, NFIL3, RXRG, PHOX2B, KDM6A, SMARCE1, PCGF6, MEF2A, PITX1, CC2D1B, NEUROD1, DLX5, DDN, MBD3, NCOA1, HOXC11, ETV4, MEOX1, NR6A1, ATF2,
HNF4A, SMAD6, HOXD9, RARA, RUNX1, NR5A2, CC2D1A, TFAP2C, NPAS4, ACTL6A, GATAD2B, RARG, ETV1, ZNF335, PBX1, CLOCK, NFIC, DBP, EN1, CEBPE, NR2F6, PER1, MSX2, FEZF2, GABPA,
SP3, MYF6, PAX8, ATF1, STAT1, PITX3, POU1F1, EGR2, FOXD1, HOXA7, PDX1, CARF, CTCFL, ZNF277, SMAD4, ARID3B, HOXA5, TP73, PPARA, ZNF219, ARHGAP35, TBX2, RORA, MSC, TGIF1,
ETS2, IFI16, NR1H2, SMARCC2, POU4F3, TP53, NRL, RELB, MACROH2A1, IRF7, YBX1, BATF3, ATF6, GRHL1, STAT5B, FOXJ2, AGO1, RFX8, KLF5, CRX, BCL6, SP1, MEF2D, ALX1, HSF1,
LMO2, ESRRA, ETV5, RREB1, DPF2, E2F8, E2F4, NKX2-8, NR1I2, ARX, ETV7, E4F1, BACH2, SATB1, PAX9, RFX7, ZBTB4, ELF5, CDX2, NKX2-5, FOS, TFAP2A, MKX, ASCL1, ELF4,
ACTB, DLX4, TCF7L2, E2F7, HHEX, GATA6, TCF3, FOXC1, AEBP1, POU2F3, KLF12, ZSCAN21, ATOH1, MZF1, YAP1, MYBL1, YBX3, MYF5, NR3C1, MXD1, SRF, MEOX2, NFE2L2, ATF4, MSX1
